GO term: positive regulation of ATP metabolic process
Species: Sus scrofa
Database: Gene Ontology annotations
Description: Any process that activates or increases the frequency, rate or extent of ATP metabolic process.
Identifier: GO:1903580
Synonyms: positive regulation of ATP metabolism; up regulation of ATP metabolic process; up regulation of ATP metabolism; up-regulation of ATP metabolic process; up-regulation of ATP metabolism; upregulation of ATP metabolic process
Parent terms: is a positive regulation of purine nucleotide metabolic process; is a regulation of ATP metabolic process
Regulates: positively regulates ATP metabolic process
Child terms with annotated genes: positive regulation of glycolytic process (9); positive regulation of ATP biosynthetic process (2)
Aspect: biological process
Evidence codes: IEA electronic annotation

Genes annotated directly (1):
- BEND3 (BEN domain containing 3): involved in, IEA

Further genes annotated to more specific terms (11):
INS PRKAA1 SRC P2RX7 UCHL1 PSEN1 PRXL2C VCP TREM2 APP MLXIPL
